# SM3R.aa

Organism: Caenorhabditis elegans
Source: WormBase anatomy annotations

post-embryonic cell of pedigree SM3R.aa

Genes expressed here (1):
- dig-1 (Mesocentin): WBPaper00028377

Identifier: WBbt:0007347
Parent terms: is a post-embryonic cell
